Adnp2 (ADNP homeobox 2)
Mus musculus, DoRothEA, low-confidence levels D and E

Confidence scale: A (highest, curated) to E (lowest, predicted from motifs or co-expression)

Confidence E, positive mode of regulation (270):
Adam17, Aff4, Agfg1, Alg9, Ankhd1, Ap1g1, Arel1, Arid2, Arih1, Arl5b, Atp13a3, Atxn1l, Atxn7, Avl9, Bach1, Bard1, Bin3, Bloc1s6, Bmp2k, Bnip2, Brwd3, Btaf1, C9orf72, Cacul1, Capza1,
Capza1b, Ccdc59, Ccdc9, Ccnh, Ccnl1, Ccnt1, Ccnt2, Cdk12, Cfap45, Chchd1, Chd1, Chd2, Chmp1b, Csnk1a1, Csnk2a1, Cul4a, Cwc25, Dbf4, Dcun1d3, Ddx19a, Ddx19b, Ddx21, Ddx24, Ddx47, Dennd2c,
Dhx15, Dhx36, Dhx8, Diablo, Dis3, Dis3l2, Dnttip2, Eaf1, Eif4a1, Eif5, Ell, Ell2, Emg1, Entrep3, Eogt, Etv3, Exoc8, Faf2, Fam91a1, Fastkd2, Fem1c, Fktn, Fnbp4, Fnip1, Fnip2,
Fosl2, Foxj3, Gapvd1, Gatad2b, Gk, Gmeb2, Gon4l, Gtpbp1, Gtpbp4, H1f0, H1f10, H3f3b, Haus2, Hipk1, Hnrnpa0, Hnrnpl, Htra2, Iars1, Ikzf5, Ist1, Jarid2, Kdm5a, Kdm5b, Kdm7a, Lamtor2,
Larp4, Larp4b, Lemd3, Lig3, Lmtk2, Lonrf1, Lrrc40, Lrrc8b, Lrrfip2, Luc7l2, Map2k4, Mapk1ip1, Mapk1ip1l, Mapk8, Marchf6, Maskbp3, Mastl, Med13, Med14, Midn, Mkks, Mon1a, Mrpl51, Mthfr, Mtmr7,
Mtpap, Mysm1, Naa15, Naa25, Naa35, Naf1, Necap1, Nfx1, Nop58, Nsrp1, Nup153, Nup155, Nup58, Paqr3, Pcf11, Peli1, Per1, Per2, Piga, Pip5k1a, Pmm2, Polr3a, Pom121, Pou2f1, Pp2d1,
Ppfia1, Ppp1r15b, Ppp2r2a, Ppp4r3a, Proser3, Prpf19, Prpf40a, Prrc2c, Psmd11, Psmd12, Psmd6, Psme4, Ptbp2, Ptp4a1, Ptpn1, Rab21, Rab5a, Rad54l2, Rbm12, Rbm25, Rbmx, Rbmxl1, Rcor1, Relch, Rfc3,
Ric1, Rint1, Riok3, Rlf, Rlim, Rnf111, Rnf138, Rnf138rt1, Rnf149, Rnmt, Rprd1b, Rpusd3, Rrn3, Rspry1, Rsrc2, Sar1a, Sart3, Sbf2, Scaf8, Scyl2, Sde2, Sec16a, Secisbp2, Seh1l, Selenoi,
Senp6, Serpinb8, Sfpq, Siah1a, Siah1b, Slc20a1, Slc25a11, Slc25a25, Slc25a32, Slc25a44, Slc30a7, Slc72a1, Smc5, Smurf1, Snip1, Snrpa1, Spag9, Srsf10, Stx12, Supv3l1, Tcerg1, Tent4a, Thumpd3, Timm23, Tmem223,
Tmem250, Tnks2, Tox4, Traf6, Trim33, Trip12, Trmt11, Trp53bp2, Tsc22d2, Tstd2, Tuft1, Txlng, U2af1, Ubap2l, Usp14, Usp16, Usp31, Usp36, Utp15, Vcpkmt, Wapl, Wdr43, Wdr45b, Wrn, Wtap,
Xrn1, Ythdc2, Zbtb21, Zbtb43, Zfand5, Zfp110, Zfp207, Zfp280c, Zfp326, Zfp369, Zfp791, Zfp800, Zfp961, Zfy1, Zfy2, Zkscan14, Zmym2, Znfx1, Zswim6, Zup1
